Organism: Xenopus laevis
Source: Gene Ontology annotations
Aspect: biological process
Evidence codes: ISS sequence or structural similarity

Genes annotated directly (1):
- rgn.L (regucalcin L homeolog): acts upstream of or within, ISS

GO term: L-ascorbic acid biosynthetic process
The chemical reactions and pathways resulting in the formation of L-ascorbic acid; L-ascorbic acid ionizes to give L-ascorbate, (2R)-2-[(1S)-1,2-dihydroxyethyl]-4-hydroxy-5-oxo-2,5-dihydrofuran-3-olate, which is required as a cofactor in the oxidation of prolyl residues to hydroxyprolyl, and other reactions.
Identifier: GO:0019853
Synonyms: ascorbate biosynthesis; ascorbate biosynthetic process; L-ascorbic acid anabolism; L-ascorbic acid biosynthesis; L-ascorbic acid formation; L-ascorbic acid synthesis
Parent terms: is a L-ascorbic acid metabolic process; is a water-soluble vitamin biosynthetic process; is a monosaccharide biosynthetic process; is a carboxylic acid biosynthetic process; is a lactone biosynthetic process
